microRNA set: SLC25A4
Species: Homo sapiens
Database: miEAA, miRTarBase mature

microRNAs (11):
- hsa-let-7b-5p
- hsa-miR-331-3p
- hsa-miR-4691-5p
- hsa-miR-4711-5p
- hsa-miR-4775
- hsa-miR-4793-5p
- hsa-miR-5196-3p
- hsa-miR-590-3p
- hsa-miR-6792-3p
- hsa-miR-7112-3p
- hsa-miR-92b-3p
